glutamate binding
Homo sapiens, Gene Ontology annotations

Binding to glutamate, the anion of 2-aminopentanedioic acid.

Identifier: GO:0016595
Synonyms: glutamic acid binding
Parent terms: is a amino acid binding; is a carboxylic acid binding
Aspect: molecular function
Evidence codes: IDA direct assay; IEA electronic annotation; ISS sequence or structural similarity; NAS non-traceable author statement

Genes annotated directly (7):
- CPS1 (carbamoyl-phosphate synthase 1): enables, IEA
- GCLC (glutamate-cysteine ligase catalytic subunit): enables, IDA PMID:9841880
- GRIN1 (glutamate ionotropic receptor NMDA type subunit 1): enables, IDA PMID:7685113
- GRIN2B (glutamate ionotropic receptor NMDA type subunit 2B): enables, ISS
- GRIN2D (glutamate ionotropic receptor NMDA type subunit 2D): enables, IEA
- GRM7 (glutamate metabotropic receptor 7): enables, IDA PMID:9144652
- SLC1A3 (solute carrier family 1 member 3): enables, IEA

Complexes and other annotated entities (23):
- GluA1-GluA2 AMPA receptor complex: enables, NAS PMID:17506699
- GluK1 glutamate ionotropic kainate-type receptor complex: enables, IDA PMID:21893069
- GLUK1-GLUK2 glutamate ionotropic kainate-type receptor complex: enables, NAS PMID:34706237
- GLUK1-GLUK2-GLUK3-GLUK4 glutamate ionotropic kainate-type receptor complex: enables, NAS PMID:34706237
- GLUK1-GLUK2-GLUK3-GLUK5 glutamate ionotropic kainate-type receptor complex: enables, NAS PMID:34706237
- GLUK1-GLUK2-GLUK4 glutamate ionotropic kainate-type receptor complex: enables, NAS PMID:34706237
- GLUK1-GLUK2-GLUK5 glutamate ionotropic kainate-type receptor complex: enables, NAS PMID:34706237
- GLUK1-GLUK3 glutamate ionotropic kainate-type receptor complex: enables, NAS PMID:34706237
- GLUK1-GLUK3-GLUK4 glutamate ionotropic kainate-type receptor complex: enables, NAS PMID:34706237
- GLUK1-GLUK3-GLUK5 glutamate ionotropic kainate-type receptor complex: enables, NAS PMID:34706237
- GLUK1-GLUK4 glutamate ionotropic kainate-type receptor complex: enables, NAS PMID:34706237
- GLUK1-GLUK5 glutamate ionotropic kainate-type receptor complex: enables, NAS PMID:34706237
- GluK2 glutamate ionotropic kainate-type receptor complex: enables, IDA PMID:21893069
- GLUK2-GLUK3 glutamate ionotropic kainate-type receptor complex: enables, NAS PMID:34706237
- GLUK2-GLUK4 glutamate ionotropic kainate-type receptor complex: enables, NAS PMID:34706237
- GLUK2-GLUK5 glutamate ionotropic kainate-type receptor complex: enables, NAS PMID:34706237
- GLUK3-GLUK4 glutamate ionotropic kainate-type receptor complex: enables, NAS PMID:34706237
- GLUK3-GLUK5 glutamate ionotropic kainate-type receptor complex: enables, NAS PMID:34706237
- Glutamate-cysteine ligase complex: enables, IDA PMID:9675072
- NMDA receptor complex, GluN1-GluN2A-GluN2B: enables, ISS
- NMDA receptor complex, GluN1-GluN2B: enables, NAS PMID:34321660
- NMDA receptor complex, GluN1-GluN2C: enables, NAS PMID:36309015
- NMDA receptor complex, GluN1-GluN2D: enables, IDA PMID:36309015
